# positive regulation of long-term neuronal synaptic plasticity

Organism: Canis lupus familiaris
Source: Gene Ontology annotations
Aspect: biological process
Evidence codes: IBA biological aspect of ancestor; IEA electronic annotation

A process that increases long-term neuronal synaptic plasticity, the ability of neuronal synapses to change long-term as circumstances require. Long-term neuronal synaptic plasticity generally involves increase or decrease in actual synapse numbers.

Genes annotated directly (1):
- NEURL1 (neuralized E3 ubiquitin protein ligase 1): involved in, IBA; IEA

Genes annotated directly: involved in, IEA (4):
FMR1, FXR1, FXR2, SHANK3

Identifier: GO:0048170
Synonyms: up regulation of long-term neuronal synaptic plasticity; up-regulation of long-term neuronal synaptic plasticity; upregulation of long-term neuronal synaptic plasticity
Parent terms: is a regulation of long-term neuronal synaptic plasticity; is a positive regulation of neurogenesis
